# thoracic segment

Organism: Drosophila melanogaster
Source: FlyBase phenotype annotations (phenotypic class, or the anatomical structure affected)
Further genes annotated only to more specific terms: 1695

Any segment (FBbt:00000003) that is part of some thorax (FBbt:00000015).

Genes whose perturbation gives this phenotype (4):
- Antp::Scr: Antp::Scr<ASHC.hs> (ectopic, heat sensitive) PMID:7900989
- ash1 (absent, small, or homeotic discs 1): ash1<22> (pharate adult stage) PMID:29540501
- Asx (Additional sex combs): Asx<15> PMID:1349871; Asx<14> PMID:1349871; Asx<13> PMID:1349871; 4 more
- Ubx (Ultrabithorax): Ubx<A.hs> PMID:10737765; Ubx<B.hs> PMID:10737765

Identifier: FBbt:00000016
Parent terms: is a segment; part of thorax
Child terms with annotated genes: prothoracic segment (174); mesothoracic segment (1586); metathoracic segment (181); embryonic thoracic segment (34); larval thoracic segment (373); adult thoracic segment (1547); thoracic adult muscle precursor cell (1); thoracic neuroblast (16); thoracic neuromere (1)
